Organism: Homo sapiens
Source: Orphanet rare diseases and associated genes

Associated genes (3):
- HNRNPA1 (heterogeneous nuclear ribonucleoprotein A1): disease-causing germline mutation(s), PMID:23455423
- HNRNPA2B1 (heterogeneous nuclear ribonucleoprotein A2/B1): disease-causing germline mutation(s), PMID:23455423
- VCP (valosin containing protein): disease-causing germline mutation(s), PMID:15034582 PMID:20301649

Disease: Inclusion body myopathy with Paget disease of bone and frontotemporal dementia
Inclusion body myopathy with Paget disease of bone and frontotemporal dementia (IBMPFD) is a multisystem degenerative genetic disorder characterized by adult-onset proximal and distal muscle weakness (clinically resembling limb-girdle muscular dystrophy); early-onset Paget disease of bone, manifesting with bone pain, deformity and enlargement of the long-bones; and premature frontotemporal dementia, manifesting first with dysnomia, dyscalculia and comprehension deficits followed by progressive aphasia, alexia, and agraphia. As the disease progresses, muscle weakness begins to affect the other limbs and respiratory muscles, ultimately resulting in respiratory or cardiac failure.
Identifier: ORPHA:52430
Parent terms: is a Genetic frontotemporal degeneration with dementia; is a Inclusion myopathy; is a Frontotemporal degeneration with dementia
